Organism: Homo sapiens
Source: Enrichr library Rare Diseases AutoRIF Gene Lists
Set type: genes associated with a disease
Resource: https://amp.pharm.mssm.edu/geneshot/

Genes (124):
ABAT ACACA ADA ADM AFP AGA APC APOE APP AQP11 AQP4 ASXL1 ATM ATR BBS2 BCL2 BMP2 BUB1B CBL CBLN1 CCS CD19 CD34 CD38 CD5
CDH1 CGA CHAT CHD7 CHIA CHL1 CNTN4 CPM CRBN CREBBP DCX DMD DYRK1A EFNB1 EFNB3 EFS EN2 ERBB2 FAM20C FAS FGG FGR FNTA FTO G6PD
GATA1 GHRH GOLGA7 GRIN2A GSR HNF1B HP IGF1 IGFBP3 IKBKB IL2 INS ITPR1 IVD JAK2 KIT KLF4 KRAS LHX1 LITAF LRRN1 MALT1 MCC MECP2 MOS
MYC MYOM2 NF1 NLGN2 NRAS NUCLEOLIN PAFAH1B1 PGD PIP PMM2 PMP22 POU5F1 PSEN1 PSEN2 PTER PTPN11 RAD51 RAI1 RBFOX1 REN RGPD5 RGPD6 RP1 RPA1 RPGRIP1L
SHH SHOX SLC5A3 SLC6A2 SMS SNRPF SNRPN SOX2 SRY SSB SSTR4 STS SYCP3 TAT TCF3 TERF2 TERT TFRC TNF TP53 UBC UBE2V2 UBE3A ZNF423

Gene list: Trisomy 2 mosaicism
